Organism: Homo sapiens
Source: Harmonizome dataset TargetScan Predicted Conserved microRNA Targets
Set type: microRNA
Association: target gene-microRNA associations predicted using conserved miRNA seed sequences
Measurement: association by computational motif search

Genes (685):
FAHD1, LHX1, ACSL6, F8, MEGF11, PHF3, PCBP2, MAEA, CUL2, GAS2, SFXN5, PHAX, ZFPM2, TBK1, NUDT21, TMEM200B, EYA4, KRTAP11-1, TSPAN12, ATPSCKMT, REST, RFC3, ARL8B, JTB, TMX1,
TCEAL1, APOLD1, CAAP1, HNRNPF, DCTN5, SMARCAD1, E2F7, CDH6, MYCL, TENT4B, KCNG3, GABPB1, TANC2, PDE7B, FNIP1, ATP6V1A, NELL2, AZI2, CHIC1, IP6K1, DNER, STX12, LAMA4, GCNT1, C10orf105,
PPP4R1, CDHR3, PDCL, RASSF8, NALF1, LIPG, HS6ST3, ATAD5, HNRNPK, WAPL, PRKAG2, VSIG10, THAP2, WDR44, CRTAM, DST, ARID3A, A2ML1, DOP1B, ARK2C, SFT2D3, PAPOLB, ARPP19, PJA2, PDZRN4,
ZNF782, FYRD1, CLIC6, CADPS2, ZNF382, DDX5, IPO9, SIRAL1, GLT8D1, LINC02872, MRO, SREK1IP1, CCDC30, LECT2, CPLANE1, DNAH6, PIKFYVE, CXCL1, TBXT, GRK5, CYCS, LEPROTL1, CAMK1D, CFAP52, SEC16B,
OTUD1, G6PC2, FBXO30, LOC100130705, LINC01600, SNAP29, CDCA7L, PIK3IP1, KDM6A, DLG4, DDX52, MAP3K8, MAP3K2, LCOR, LNX1, BTLA, BANK1, BACH2, SPOP, PAPOLA, RCBTB2, LIAT1, TNRC6B, KANSL1L, DOCK1,
LZTS1, SEM1, TRANK1, ATP2B2, PERP, ZKSCAN1, UBQLN2, FKBP5, ZNF354A, CYP19A1, EMP1, POLR1D, KIF11, HNRNPU, RAP1A, PPARGC1A, GALNTL6, RNF222, ST8SIA1, LINC02915, NDFIP1, SPAG9, ELMOD1, ZFHX4, SLC71A1,
SCMH1, ELF5, SYN1, DSCC1, FNBP4, MRTFB, FBXW11, HOMER1, BAHCC1, EBF3, NEUROD4, CNN3, COL4A3, CLLU1, ANGPTL2, ARHGAP39, UBE2H, SLC20A1, FRAS1, ERP44, HRC, TMTC1, ZFX, ZRANB2, CPSF2,
FGF13, PFKFB2, BTBD7, PNOC, FAM114A1, CES4A, CLPTM1L, HSPA13, JMY, SEC62, SLC11A2, SIK3, STAMBP, JADE2, PHB2, UBA6, SESTD1, PPP3R1, MAPRE1, AKAP5, KRT34, EPG5, SFXN2, RNF128, SLC35D1,
MTX3, FAM120C, HLA-DRB3, TLNRD1, AXIN1, KIAA1191, CYC1, TRIM45, SF1, DGKB, THOC2, TASOR, PALM2AKAP2, CSNK1G1, TMED7, NRIP3, BASP1, TAGLN, PCNX1, UBE2Q1, FBXL7, ITM2C, FRAT1, OLFM3, SLC8A2,
TMED10, ZNF641, SLC16A6, HDAC9, PITPNB, HS2ST1, CMTM4, C2orf15, ZNF362, TCEANC2, SLC39A2, ERCC6L, MMAB, SOST, PHC3, KPNA3, SOX13, CSRNP3, TMEM82, STARD9, HSPB1, FRS2, VASH2, PPP1R13B, RWDD4,
SMC5, AFAP1, CD276, TENM1, TCERG1L, LPIN3, DPP10, GPBP1, DENND5B, TDRD6, FOXO3, KCNK1, HEY2, SPATA8, ETAA1, TENM4, WIZ, DACT1, ESR1, ADRA1B, CCL16, GCOM1, AGTR2, TRHDE, PKD2,
CXCL14, PRKAA1, PPM1E, TOX4, CHST15, ATL2, EFCAB14, DNAJC16, CLDN8, SENP5, GALNT7, GSDME, CEP63, CALCOCO2, DNAJC5B, SMURF1, TRIM42, ELK1, MARK2, NPL, NFIB, ZC3H18, SYTL4, XPO6, KIAA1958,
SLF2, RAB5C, GABRB3, RORA, TIA1, CERS3, GPR137C, RRAGD, SYTL5, HS3ST4, PCDH11Y, MAP2, NECAP1, SLC35G1, ETV6, GAL3ST4, NLGN3, SPOCK1, CBX6, ZNF207, KRIT1, CBX5, SRSF10, SF3A3, KAT7,
FAM177B, HYPK, GADL1, TRAF3, LATS2, STK11IP, GRM5, CCDC88A, RRM2, IGDCC4, EXOC2, MYLK4, RBM41, ENGASE, GSPT1, KRTAP2-1, LUZP6, MFN1, GPX8, MTPN, DCP2, GP5, NPTX1, MACROD2, NTNG1,
C19orf47, APH1A, DCAF12L1, NMT2, C4orf33, RRAGB, METTL15, ELAVL1, GSPT2, GLIPR2, LARP1, CHORDC1, RASSF5, IRX2, CNR1, KCND2, PISD, MBNL3, ERBB4, GPHN, ACTR5, GPR155, SLC1A1, KATNIP, ATP5PB,
NOTCH2, ARHGAP26, INPP5D, NR4A2, CYTH3, IDE, PKNOX2, MATN1, PARP16, HDAC4, GPR180, PPARGC1B, DYRK1B, CLCN3, GRIA1, RCE1, TMPRSS11BNL, TRPM6, PSMA5, AEBP2, CDKN2D, DPY19L1, FBN1, POU2F1, NCEH1,
ZC3H7B, TMEM33, ADM, SERF2, XPR1, COPS2, TTC14, MEGF9, ATG7, AAK1, ABI2, DNAJB5, MEIS2, CLCN4, RIC8B, CAMK2D, CELF2, ARFGEF3, ABCC4, ATXN10, ZSWIM5, ZNF532, BCL11A, TMEM65, PPP1R2,
CTBP2, PLEKHM3, USP31, ZIC3, RUNX1T1, EIF4E, TSPAN2, DCX, MRE11, HYCC2, PLPPR5, SRRM4, SLCO3A1, MS4A15, NPR3, POP1, RFWD3, KDM5C, GK, TENM3, CDK19, C19orf38, ILF3, SERPINB9, LYRM7,
WSB2, CTPS2, TSHZ3, DLGAP2, ZNF644, KCNK10, TBC1D22B, SLC17A7, PCTP, NAV1, DPH2, CDIP1, VAPA, BACH1, NUFIP2, GOLGB1, NRP1, SEC23IP, FKBP1A, CSTF2T, GRM1, LINC01565, ZEB1, ULK2, FBLN7,
ZBED4, DDHD1, PRICKLE2, ADNP2, IKZF2, FMN1, MFAP3, ZNF148, IGDCC3, CLUH, PPP4R3A, MAP3K12, SNX24, DCLK1, SOX4, FGF14, TNFRSF1A, TPD52L2, MYO5A, FRAT2, GK5, ZMYM2, ZRANB1, CELF3, SLC7A1,
CAMSAP2, DCP1A, KLF13, ACVR2B, ERLIN2, ANKRD13A, LRRC4, SLC23A2, SH3TC2, SELENON, CCSER1, RAB11A, CDC25A, DNAJC6, PABIR2, CLASP2, ZNF704, PSME3, PAQR8, FREM1, ATP8A1, KLF12, B3GNT7, MTF1, ARFGEF2,
MTUS1, ATG2B, CACNA2D2, REPS2, RAB39B, FAM117B, FBH1, SYNGAP1, SLC67A2, ENAH, USP2, SOX11, IFFO2, ZNF609, SLC7A14, VGLL3, PRCD, OTUD3, TMEM164, HSDL1, LSM5, TMEM64, UBE2G1, MFAP3L, EREG,
CAMSAP1, CHP1, PHF2, SPTBN1, C11orf58, AHR, FRMPD4, CUX1, DIRAS1, PDK3, PHF21B, DUSP16, LRATD1, MLEC, PRKAB1, ZIC1, RNF144B, TVP23A, RPRD1A, MAPRE2, SCN3B, SGCD, SH3PXD2A, CEP170B, LPGAT1,
IRF4, UBTF, ILDR2, MGA, DSEL, PPP1CB, ANGPT2, AJUBA, MAP3K13, CTNND1, ZNF697, DCAF10, LARP4, PTPN3, FAXC, FBXL20, LRP6, VANGL1, ESRRG, KLHL3, USF3, MAVS, HELZ, SUSD5, DBT,
MKLN1, CCDC117, VAMP4, IVD, PTAR1, TSHZ2, DIXDC1, PURB, CCDC186, C3orf70, DPY19L4, NEXMIF, PPFIBP1, PDE4D, SYNPO2, STRBP, FBXO45, SLC22A3, SMAD4, GPR26, COL4A4, PRP4K, CDC42SE2, PSEN1, SETD7,
YPEL2, SEPTIN11, ONECUT2, KCNN3, NLN, SEPSECS, EVI5, TEAD1, ACVR1C, ITGA2, IPCEF1, CLIC4, HIC2, RBM12, TOMM20, NEDD4, MED1, MAPK8IP3, SEMA3A, TAOK1, NFASC, RIMS4, MYOCD, STRN, PRKCA,
DEPDC1, RBM20, UBN2, IGF1R, TCF4, RASSF2, ADGRL1, ZNF286B, PAX7, UNC5D, EPHA7, CHTF8, ATXN1L, SAMD8, OPA1, WNK1, SP1, LMBR1, LONRF2, CHML, SETBP1, SHISA6, TGFBR1, RAPGEF3, N4BP1,
MAPK1, MANEA, PAG1, ABHD5, PPARA, TRIM14, MITF, HLCS, RNF44, RIMKLA

Gene list: hsa-miR-539
microRNA 539. microRNAs (miRNAs) are short (20-24 nt) non-coding RNAs that are involved in post-transcriptional regulation of gene expression in multicellular organisms by affecting both the stability and translation of mRNAs. miRNAs are transcribed by RNA polymerase II as part of capped and polyadenylated primary transcripts (pri-miRNAs) that can be either protein-coding or non-coding. The primary transcript is cleaved by the Drosha ribonuclease III enzyme to produce an approximately 70-nt stem-loop precursor miRNA (pre-miRNA), which is further cleaved by the cytoplasmic Dicer ribonuclease to generate the mature miRNA and antisense miRNA star (miRNA*) products. The mature miRNA is incorporated into a RNA-induced silencing complex (RISC), which recognizes target mRNAs through imperfect base pairing with the miRNA and most commonly results in translational inhibition or destabilization of the target mRNA. The RefSeq represents the predicted microRNA stem-loop. [provided by RefSeq, Sep 2009] (NCBI Entrez Gene Database, 664612)
Link: http://www.targetscan.org/cgi-bin/targetscan/vert_70/targetscan.cgi?mirg=hsa-miR-539
